# HCC56

Organism: Homo sapiens
Source: Harmonizome dataset CCLE Cell Line Gene Mutation Profiles
Set type: cell line
Association: gene-cell line associations by mutation of gene in cell line
Measurement: gene mutation by hybrid capture sequencing

cell line derived from large_intestine (Cancer Cell Line Encyclopedia)

Genes (98):
AAK1, ADAM22, ADAM28, ADGRG4, AKAP12, AKAP9, ALPK1, ASPH, ATM, AURKC, BCL9, BRCA2, BRD2, CACNB2, CASP4, CDK11B, CHD8, CHRNA5, CLTCL1, CNTN6, CREB3L2, CYLD, DACH1, DDR2, DGKB,
DNAH8, EDN1, EGF, EPHA6, ETV1, FBXO43, FMN2, FN1, GLI1, GOLGA5, GPR141, GRIA3, GUCY2C, HERC2, HIF1A, HSP90B1, ILK, KALRN, KMT2C, KRAS, LATS2, LRP2, LRRK2, MAML2, MAML3,
MAP3K1, MAP3K14, MAPK14, MAPKBP1, MGA, MLLT3, MRE11, MTMR11, MYH10, MYLK, MYO3A, NCAM1, NEK3, NFIA, NPR1, NPRL2, NR1H2, NR3C1, NTRK1, OBSCN, OR4E2, PALB2, PAX3, PAX5, PCDH15,
PDE4DIP, PPP1R3A, PRAG1, PRKCA, PRKDC, PRKG1, PXDN, RECQL4, RIF1, ROR2, RXRA, SLCO4A1, SOX2, STK31, TEC, TFRC, TG, TGFB2, TLN1, TNFRSF12A, TP53, UNC13C, VEGFC
